PMC10209342-mmc9.xlsx-UBE2D3 interactors-UBE2D3 Interactors Used For Venn Diagrams From MINT STRING UniProt IntAct BioGRID SPEN
Homo sapiens, Enrichr library Rummagene transcription factors

Study: PMC10209342
Set type: gene sets mined from supplementary tables of open-access papers
Resource: https://rummagene.com/

Genes (281):
AMBRA1, AMFR, ANAPC11, AREL1, ARF6, ARIH1, ARIH2, ATXN3, AURKB, BARD1, BFAR, BIRC2, BIRC3, BIRC7, BIRC8, BMI1, BRCA1, BRIX1, BTBD8, BTRC, CADPS2, CBL, CBLC, CDC34, CHFR,
CNOT4, COMMD3-BMI1, CSH1, CSH2, CSHL1, CSNK2A1, CSNK2A3, CUL2, CUL4B, DAPK3, DBN1, DCAF1, DCUN1D1, DTX1, DTX2, DTX3, DTX3L, DZIP3, ELAVL1, EPS15, ETAA1, F12, FBXL12, FBXL2, FBXO2,
FBXO25, FBXO7, FBXW11, FBXW8, FOCAD, FZR1, GH1, GH2, GNB2, HDAC6, HECTD1, HECW1, HECW2, HERC1, HERC2, HNRNPH1, HSP90AB1, HSP90AB3P, HSPA1A, HUWE1, IL1B, ISG15, ITCH, KAT2B, KDM1B,
KITLG, LRRK2, LRSAM1, MAEA, MAP3K1, MAPT, MARCHF3, MARCHF5, MARCHF7, MARCHF8, MCM2, MDM2, MDM4, MEX3B, MEX3C, MGRN1, MIB1, MID1, MID2, MKRN1, MKRN3, MKRN4P, MSL1, MSL2, MUL1,
MYCBP2, MYLIP, NBR1, NEDD4, NEDD4L, NEDD8, NFKBIA, NHLRC1, NOSIP, NR2C2, OTUB1, PCGF1, PCGF2, PCGF3, PCGF5, PCGF6, PCNA, PDCD5, PELI1, PIH1D1, PJA1, PJA2, PLEKHA4, POLL, POLM,
PRKAB1, PRKN, PRPF19, PTAR1, RABGEF1, RBCK1, RBX1, RCHY1, RELA, RFFL, RFWD3, RIGI, RING1, RLIM, RMND5B, RNF10, RNF103, RNF11, RNF111, RNF112, RNF113A, RNF114, RNF115, RNF122, RNF125,
RNF126, RNF13, RNF130, RNF135, RNF14, RNF146, RNF150, RNF166, RNF167, RNF168, RNF181, RNF185, RNF19B, RNF2, RNF213, RNF216, RNF220, RNF25, RNF26, RNF31, RNF38, RNF4, RNF41, RNF43, RNF5,
RNF7, RNF8, RNFT1, RPL28, RPLP1, RPS5, RPS6KA3, RSPRY1, SH3RF1, SIAH1, SIAH2, SMURF1, SMURF2, SQSTM1, STAM2, STAU1, STK25, STUB1, SYVN1, TAX1BP1, TERT, TMEM129, TNFAIP3, TOPORS, TP63,
TRAF2, TRAF6, TRAIP, TRIM10, TRIM11, TRIM17, TRIM2, TRIM23, TRIM25, TRIM26, TRIM27, TRIM28, TRIM31, TRIM32, TRIM33, TRIM35, TRIM37, TRIM38, TRIM39, TRIM43, TRIM43B, TRIM45, TRIM49, TRIM49B, TRIM49C,
TRIM49D1, TRIM49D2, TRIM50, TRIM51, TRIM51G, TRIM54, TRIM55, TRIM56, TRIM58, TRIM62, TRIM63, TRIM64, TRIM64B, TRIM64C, TRIM68, TRIM69, TRIM7, TRIM77, TRIM8, TUBA1A, UBA1, UBA3, UBA52, UBA6, UBASH3B,
UBC, UBE2C, UBE2K, UBE2N, UBE2NL, UBE2O, UBE2S, UBE2V2, UBE3A, UBE3C, UBE4A, UBE4B, UBOX5, UBR5, UBTD1, UFL1, UFM1, UHRF1, UHRF2, USP7, UVSSA, VHL, WSB1, WWP1, WWP2,
XIAP, XPNPEP1, ZNF598, ZNRF1, ZNRF2, ZNRF4
